Insulinoma
Homo sapiens, Harmonizome dataset DISEASES Text-mining Gene-Disease Association Evidence Scores 2025

A benign tumor of the PANCREATIC BETA CELLS. Insulinoma secretes excess INSULIN resulting in HYPOGLYCEMIA.. A usually benign, well circumscribed neoplasm arising from the beta cells of the pancreas. Patients exhibit symptoms related to hypoglycemia due to inappropriate secretion of insulin. (Experimental Factor Ontology, EFO_0000549)

Set type: disease
Association: gene-disease associations from automated text-mining of biomedical literature
Measurement: association by text-mining

Genes (545):
INS, MEN1, SLC30A10, SLC30A8, SST, GCG, PTPRN, GAST, PPY, CHGA, GLP1R, IAPP, SSTR2, VIP, NIT1, GAD2, SLC2A2, SSTR5, SYP, PTPRN2, POMC, ABCC8, GCK, DAXX, IGF2,
PDX1, NKX6-1, NEUROG3, SCT, SSTR1, INSR, NEUROD1, KCNJ11, NKX6-2, INSM1, CPE, PAX4, IGF1, ATRX, MTOR, PRL, AKT1, NR0B1, MAFA, FFAR1, ENO2, TNFRSF25, SSTR4, TNFRSF10A, G6PC2,
ALB, SSTR3, PCSK2, NTS, GIP, GHRH, CHGB, IRS2, IL1B, PTH, HNF1A, DPP4, IFNG, UCP2, INSM2, FOXO1, CASP3, GHRL, YY1, CDKN1B, NKX2-2, ATP4A, TSC2, TP53, ATP12A,
NF1, GIPR, ISL1, HLA-DQA1, PAX6, FOXM1, JUND, FOXA2, ACTB, TPO, PIK3CA, SCGN, ERN1, WFS1, VAMP2, PIK3CG, BCL2, IRS1, GCGR, PIK3CB, TG, TNF, CD8A, PIK3CD, PTHLH,
RAB3A, NCAM1, SLC16A1, ICA1, PXDNL, PXDN, CCK, GRP, CDKN2C, CD4, HSPA5, GLIS3, CDKN2A, TOR1A, CCKBR, JUN, PRKACG, ATF6, GAPDH, CCND1, PRKACA, PRKACB, PTEN, PCSK1, HLA-DRB1,
MAFB, SCG3, BTC, LEP, GJD2, PPARG, TGFB1, XBP1, SLC2A4, EIF2AK3, MYC, IL6, RAPGEF4, INS-IGF2, CTNNB1, CASR, MGAM, SI, NPY, CSH1, PTPN22, VGF, SNAP25, CSH2, DDIT3,
EGF, MNX1, SLC18A2, IGFBP3, CREB1, MAPK3, SLC2A1, H3-3B, KCNA3, PIK3C3, RPS6KB1, RET, CACNA1D, MUTYH, IGF1R, CDC73, SCG2, PC, TXNIP, SNED1, KRAS, HLA-DQB1, IL10, CTLA4, UCN3,
PHLDA3, BAX, MLXIPL, TGM2, H3-4, HRH2, EGFR, SSR2, GPSM2, H3C12, PTF1A, CDK4, FOXN3, PNPLA8, TAC1, H3-5, BCL2L1, HIF1A, CDH1, CYCS, GPR119, GPT, H3C13, ONECUT1, IFNA1,
LOX, TSC1, IL2, ADM, MRPS31, SMAD4, ANXA5, TCF7L2, KDR, CALML6, CALML4, CD274, CDKN1C, CALML3, CALML5, TSPAN7, KIT, ADCY1, CCND2, ARX, SYTL4, KRT19, CALM3, ELAVL4, CRH,
STX1A, RFX6, ADIPOQ, MTPN, CCL2, CCNL2, CACNA2D2, ASCL1, CDX2, PPARA, SREBF1, G6PC3, SRC, HNF4A, GRPR, GJA4, PECAM1, ATF4, KMT2A, REG3A, TEK, SIRT1, SDHB, DNAH8, CXCL12,
CXCR4, FOXP3, ADCYAP1, CEACAM5, DEPDC5, REM2, GSK3B, NFKB1, STAT3, DYRK1A, ITPR3, LEPR, MAP3K5, MGMT, MLN, TSHR, KDM6A, PTPN1, CLTRN, NTRK1, DDC, RPH3AL, CACNA1C, SDHC, REN,
CASP8, IL1A, ERBB2, TRPM3, TLR4, EIF2AK2, TRPM2, TXN, MET, PCNA, PDGFRB, RPS15, GLB1, SYT7, ARRB1, HNF1B, SCG5, PYY, FOS, FGF2, HSP90AB1, CDK2, HADH, ESR1, FN1,
EIF2S1, PTPRC, GAD1, HGF, IL4, CDK6, DNAJC3, CASP9, IFNA2, HSP90B1, ANGPT2, GH1, STC1, CHEK2, HSPD1, FLT1, MADD, PKM, HSP90AA1, CDKAL1, BRCA2, POU3F4, AKT2, PRMT5, GNAS,
PPARGC1A, ITPR1, ERO1B, SLC18A1, CLEC16A, MCU, HSPA4, GCKR, GNAQ, CALR, STK11, SYT4, MMP9, TRPM5, RPS6, DYNC1I2, ATM, RPTOR, FGF4, RAB27A, CRP, IL17A, FGF17, CTRB1, GATA6,
TPH1, GPX2, SMAD3, KCNB1, FGF7, HYOU1, CARTPT, CXCL8, MAPK8, FGF10, SOX9, CXCL10, GAS1, HDAC1, SLC5A2, CCNA2, ITGAM, GPX3, RASSF1, SERPINA1, GPD2, RPS6KB2, GPX7, FGF18, FGF5,
SNAI1, PRKAR1A, ARRB2, CELA1, GPX8, GPX5, SELL, PARP1, TRPV1, EZH2, CAV1, AMY2A, PRLR, MDH2, BRAF, FGF3, STAT5A, FGF22, HDAC9, FURIN, FGF6, IDH3A, GPX6, CDKN1A, HLA-A,
BCL2L11, SNTB2, DLK1, IFNA17, CCKAR, FGF16, FGF13, SOX6, FGF9, PRKCZ, HMOX1, MAF, FGF20, UCHL1, INA, PDCD1, UCP1, CD44, NFE2L2, CD80, HRG, SNAPIN, PTPN2, CELA3B, GLUD1,
CDH17, IGFBP2, CDH5, CORT, GAL, CCL28, IFNA4, VIPR1, SHH, IFNA14, FGF8, PGF, MTNR1B, IFNA16, IFNA10, IFNA21, SPCS2, SETD2, IFNA7, VEGFC, IFNA8, IFNA6, CPA1, IFNA5, TCHP,
IPMK, PRDX4, IFNA13, LYVE1, RYR2, MAP1LC3B, FOLH1, EIF4EBP1, STAT5B, TFAM, SH2B3, GCM2, ICAM1, PDGFRA, KMT2C, CSN2, CD34, CANX, REG1A, HPRT1, KCNQ1, BECN1, CD68, FASLG, IL2RA,
DNMT1, SYCN, KCNK16, IGF2R, BRS3, CD86, LAMP1, ACLY, MME, MYD88, RYR1, RAPGEF3, PCSK1N, FFAR4, TTR, MFN2, NFKBIA, HIC1, LPL, SSR1, SLC25A12, PRDM2, MDM2, SOD2, FOXO3,
SLC2A3, KCNJ8, MYCN, ATG7, TGFA, PTGS2, AGT, RHEB, MMP2, CPB1, CTRB2, CSF1, MANF, ULK1, SDHD, VCAM1, TGOLN2, CD40, RETNLB, UNC13B, IDE, TERT, FLT4, MLH1, S100G,
PRDX1, MYCL, ATG5, TBC1D4, PEBP1, PYGL, THBS1, CSF1R, CXCL1, CDK1, NOC2L, CYBB, CNR1, CCND3, VWA5A, SOX13, LMAN1, EIF4E, ITPR2, SYPL1
